# spindle elongation (GO:0051231)

Organism: Homo sapiens
Source: miEAA, GO Annotations indirect mature

microRNAs (17):
- hsa-miR-1-3p
- hsa-miR-1226-3p
- hsa-miR-186-5p
- hsa-miR-193b-3p
- hsa-miR-222-3p
- hsa-miR-26b-5p
- hsa-miR-30a-5p
- hsa-miR-30b-5p
- hsa-miR-30c-5p
- hsa-miR-30d-5p
- hsa-miR-30e-5p
- hsa-miR-340-5p
- hsa-miR-34a-5p
- hsa-miR-4495
- hsa-miR-6507-5p
- hsa-miR-6516-3p
- hsa-miR-96-3p
